Compound: haloprogin
Species: Homo sapiens
Database: DrugCentral

Targets (15):
- ADORA3 (adenosine A3 receptor): pKi 6.9; gpcr
- ADRA2A (adrenoceptor alpha 2A): pKi 6.339; gpcr
- ADRA2B (adrenoceptor alpha 2B): pKi 6.6; gpcr
- ADRA2C (adrenoceptor alpha 2C): pKi 6.231; gpcr
- DRD1 (dopamine receptor D1): pKi 6.55; gpcr
- DRD3 (dopamine receptor D3): pKi 6.78; gpcr
- GALE (UDP-galactose-4-epimerase): pIC50 6.3; enzyme
- HTR2A (5-hydroxytryptamine receptor 2A): pKi 6.16; gpcr
- HTR2C (5-hydroxytryptamine receptor 2C): pKi 5.866; gpcr
- HTR6 (5-hydroxytryptamine receptor 6): pKi 5.73; gpcr
- OPRK1 (opioid receptor kappa 1): pKi 6.338; gpcr
- SLC6A2 (solute carrier family 6 member 2): pKi 5.561; transporter
- SLC6A3 (solute carrier family 6 member 3): pKi 5.805; transporter
- SLC6A4 (solute carrier family 6 member 4): pKi 6.366; transporter
- TACR2 (tachykinin receptor 2): pKi 6.309; gpcr
